# Coronary Aneurysm

Organism: Homo sapiens
Source: Enrichr library DisGeNET
Set type: genes associated with a disease
Resource: https://www.disgenet.org

Genes (28):
ALB, CCL17, CCL2, CCR2, CCR5, CRP, GJA1, GRIN3A, HLA-E, IL10, ITPKC, KCNN2, MBL2, MDGA1, MESP2, MICA, MMP12, MMP2, MMP3, MMP9, NEBL, PLCB1, PLCB4, S100A8, SERPINE1,
SETBP1, SMAD3, ZNF618
